# cellular response to cAMP

Organism: Homo sapiens
Source: Harmonizome dataset GO Biological Process Annotations 2025
Set type: biological process
Association: gene-biological process associations from curated gene annotations
Measurement: association by literature curation

Any process that results in a change in state or activity of a cell (in terms of movement, secretion, enzyme production, gene expression, etc.) as a result of a cAMP (cyclic AMP, adenosine 3',5'-cyclophosphate) stimulus. (Gene Ontology, GO_0071320)

Genes (36):
RAP1B, KCNQ1, AKAP6, ZFP36L1, RAPGEF1, INPP5K, EZR, SLC26A6, AHR, PRKD2, AQP9, WT1, HCN3, CFTR, AQP8, HCN2, AKAP9, RAP1A, PDE2A, KCNE1, CRHBP, AKAP7, PDE4D, CRTC3, SLC26A3,
CRTC2, CRTC1, RAPGEF2, AANAT, DMTN, RAPGEF3, SLC5A5, HCN4, HCN1, IGFBP5, MINDY4

Link: http://amigo.geneontology.org/amigo/term/GO:0071320
